# hyposulfatemia with skeletal dysplasia

Organism: Xenopus tropicalis
Source: Alliance of Genome Resources disease annotations
Evidence codes: IEA electronic annotation

An inherited metabolic disorder characterized by reduced plasma sulfate levels, increased urinary sulfate excretion, and skeletal dysplasia, including proportionate short stature, epiphyseal abnormalities and metaphyseal flaring, and vertebral irregularities with kyphosis, lordosis, or scoliosis that has material basis in homozygous or compound heterozygous mutation in the SLC13A gene on chromosome 7q31.

Associated genes (1):
- slc13a1 (solute carrier family 13 member 1): implicated via orthology, IEA based on SLC13A1 (Hsa)

Identifier: DOID:0070795
Synonyms: HSSD
Parent terms: is a autosomal recessive disease; is a spondyloepimetaphyseal dysplasia; is a inherited metabolic disorder
